Organism: Homo sapiens
Source: Enrichr library Rare Diseases AutoRIF Gene Lists
Set type: genes associated with a disease
Resource: https://amp.pharm.mssm.edu/geneshot/

Genes (298):
ABCB1, ABO, ACP1, ADA, ADAMTS13, ADCY9, ADM, AFM, AFP, AGA, AIRE, AK2, ALOX5, AMH, ANG, ANXA2, APOB, APOE, APP, ASL, ATM, ATP2B4, ATP7B, BAD, BCL2L1,
BCR, BID, BLK, BOLL, BPGM, BPI, C1R, C2, C3, C5, C6, CA2, CAD, CASP3, CASP9, CAST, CD14, CD163, CD19, CD34, CD36, CD4, CD40LG, CD46, CDA,
CDKN2A, CEL, CFB, CFH, CFI, CFP, CHM, CLC, CPD, CR1, CRP, CSK, CTNS, CTSK, CXCL16, CYBA, CYP19A1, CYP1A2, CYP2A6, CYP2B6, CYP2C19, CYP2C8, CYP2C9, CYP2D6, CYP2E1,
CYP3A4, DAO, DCC, DCT, DDC, DDT, DGKE, DMD, DNMT3B, DUSP1, EDA, EFS, EIF2AK3, ELP3, EPB41L1, EPB41L2, EPHX1, ERN1, ESD, EYS, F2, F8, F9, FAP, FAS,
FGG, FH, FOXP3, FREM3, FRY, FST, FYB1, G6PC1, G6PC3, G6PD, GAA, GABRA3, GAL, GALE, GALT, GAN, GAPDH, GATA2, GCDH, GDA, GFUS, GK, GLA, GLO1, GP2,
GPI, GPT, GSS, GSTK1, GSTM1, H2AX, H6PD, HAMP, HBA1, HBA2, HBB, HBD, HEBP1, HFE, HJV, HLA-B, HLA-DQB1, HLA-DRB1, HMOX1, HP, HPRT1, HSD17B2, HSF1, ICAM1, IDH1,
IL10, IL6, INF2, INHA, ITCH, ITGB1, JAK3, KARS1, KDR, KEAP1, KEL, KIT, KLF4, KY, L1CAM, LAT, LEPR, LPO, LYN, MAG, MAK, MAL, MARCO, MARK1, MARK4,
MARS1, MAZ, MBP, MCC, MECP2, MGST2, MMD, MMUT, MOK, MPO, MSC, MSH2, MSH6, MSRA, MSRB2, MTHFR, MYC, MYOCD, NAGA, NAT2, NFE2L2, NOS2, NPPB, NQO1, NTS,
NUCLEOLIN, OTC, PAH, PAK2, PAM, PDGFB, PECAM1, PGD, PGLS, PGM1, PGM2, PGP, PIGA, PIP, PKLR, PNP, POLD3, POMC, PON1, POR, PRKCD, PRKN, PRRX2, PSG5, PSMB8,
PTER, PTGS2, PTH, RAC2, RELA, REN, RET, RHO, RIOX2, RPE, RPIA, S100A4, SCD, SCT, SDC1, SELL, SELP, SEM1, SERPING1, SHB, SIRT2, SLC1A2, SLC2A1, SLC2A2, SLC4A1,
SLCO1B1, SMPD1, SOD1, SOD2, SP1, SRC, SRF, SRI, STAR, STAT3, STK4, STS, SYK, TAGLN, TALDO1, TAT, TEK, TERT, TF, TG, TGFB1, TGFBR3, THBD, TIGAR, TKT,
TLR1, TLR3, TLR4, TNF, TP53, TPO, TRAF6, TRIO, TSC2, TTPA, TUB, TYR, UBC, UGT1A1, UGT1A6, UGT1A7, USP38, VAMP7, VIP, VIT, XG, XRCC5, XRCC6

Gene list: Glucose 6 phosphate dehydrogenase deficiency
